Organism: Homo sapiens
Source: Harmonizome dataset NURSA Protein Complexes
Set type: protein complex
Association: protein-protein complex associations by identification of protein in complex recovered using IP-MS
Measurement: protein complex by immuno-precipitation followed by mass spectrometry

Genes (319):
ACTB, ACTC1, ACTL6A, ADAM17, AHNAK, AIP, AKAP8, AKAP8L, ALYREF, ANKRD62, ARHGEF2, ARID2, AZI2, AZU1, BABAM2, BACC1, BAG2, BCAS2, BPIFA1, BRIX1, C4B, CAD, CALM3, CAVIN1, CAVIN3,
CCAR2, CDC5L, CDK9, CENPE, CEP170, CEP170B, CHD4, CHERP, CKAP5, CLASP1, CLTC, CLTCL1, CNOT1, CNOT12, COLGALT1, COPA, COPZ1, CREB5, CSF1R, CSNK1A1, DCD, DDB1, DDX17, DDX21, DDX3X,
DDX3Y, DDX5, DDX50, DDX52, DHX15, DHX9, DIAPH1, DIAPH3, DLST, DMBT1, DNAJB11, DPH5, DSP, DVL1, DVL2, DVL3, DYNC1H1, EBNA1BP2, ECI1, EEF1A1, EEF1D, EEF1E1, EFTUD2, EIF4A2, EIF4A3,
ELAVL1, EP400, EPRS1, ETV3, EXOSC10, EXOSC6, EXOSC7, EXOSC8, FBL, FHL3, FHOD1, FIP1L1, FLNA, FLYWCH2, FNBP4, GATAD2A, GCN1, GTF3C2, H1-1, H1-3, HCFC1, HDAC1, HNRNPA1, HNRNPAB, HNRNPC,
HNRNPD, HNRNPH2, HNRNPH3, HNRNPK, HNRNPM, HNRNPR, HNRNPU, HNRNPUL2, HP1BP3, HSP90AA1, HSP90AB1, HSP90B1, HSPA1B, HSPA1L, HSPA5, HSPA6, HSPA8, HSPA9, HSPB1, HSPD1, HYOU1, IARS1, IFT122, IGFBP3, ILF2,
ILF3, INF2, INTS4, JRK, KARS1, KCTD3, KHDRBS1, KIF23, KPNB1, LARS1, LMNA, MAD1L1, MAGED2, MARS1, MATR3, MCM7, MDC1, MDM4, MIDEAS, MKI67, MOB1A, MPO, MTA2, MTREX, MUC16,
MYBBP1A, MYH9, MYO16, NCOR1, NDRG1, NELFA, NES, NHP2, NOLC1, NOP56, NOP58, NPM1, NUCLEOLIN, NUMA1, NUMB, NUMBL, NUP153, NUP160, PARP1, PBK, PBRM1, PCBP1, PCBP2, PHF10, PLEC,
PLOD1, PLOD3, PNO1, POLDIP3, POLR1G, PPIB, PPRC1, PRDX1, PRDX2, PRDX6, PRKDC, PRPF8, PRRC2A, PRRC2C, PUF60, PUM1, PURB, RAB7A, RACGAP1, RANBP2, RARS1, RBM14, RBM25, RBM39, RBMXL1,
RCN1, RFC2, RFC3, RFC4, RFX5, RGPD3, RIF1, RPL10, RPL10A, RPL11, RPL12, RPL13, RPL14, RPL15, RPL18, RPL18A, RPL18P4, RPL19, RPL21, RPL23A, RPL26, RPL27A, RPL28, RPL29, RPL3,
RPL4, RPL5, RPL6, RPL7, RPL7A, RPL8, RPLP0, RPRD2, RPS11, RPS13, RPS17, RPS18, RPS2, RPS24, RPS27A, RPS3, RPS3A, RPS4Y1, RPS6, RPS8, RPS9, RPSA, RRP12, S100A9, SCAF11,
SCAF4, SCN9A, SEC16A, SEPTIN2, SEPTIN9, SETD1A, SF3A1, SF3B1, SF3B3, SHCBP1, SHKBP1, SIMC1, SIN3A, SLTM, SMARCA1, SMARCA4, SMARCA5, SMARCB1, SMARCC1, SMARCC2, SMARCD1, SMARCE1, SMC1A, SMC3, SNRNP200,
SNRNP40, SNRPA1, SNRPB2, SPTAN1, SPTBN1, SRP14, SRRM2, SYMPK, SYNCRIP, SYNE2, TACC3, TAF6, TANC1, TARDBP, TGFB1I1, TMPO, TOP1, TOP2A, TOP2B, TP53BP1, TPR, TRIM28, TRIM47, TRIP13, TRRAP,
TTC21B, TUBA1B, TUBA3E, TUBB, U2AF1, U2SURP, USP39, VIM, VPS52, WDR5, WDR82, XPO1, XRCC5, XRCC6, YWHAB, YWHAE, YWHAG, YWHAZ, ZMYND8

Gene set: BL2452 (TGFB1I1)
